SNB75
Homo sapiens, Harmonizome dataset CCLE Cell Line Gene CNV Profiles

Human glioblastoma cell line. (BRENDA Tissue and Enzyme Source Ontology, BTO_0004222)

Set type: cell line
Association: gene-cell line associations by copy number variation of gene across cell lines
Measurement: copy number variation by microarray

High copy number (68):
- ECM2 (extracellular matrix protein 2)
- CENPP (centromere protein P)
- RBM34 (RNA binding motif protein 34)
- KDM3B (lysine demethylase 3B)
- SNORA14B (small nucleolar RNA, H/ACA box 14B)
- TOMM20 (translocase of outer mitochondrial membrane 20)
- FAM74A3 (family with sequence similarity 74 member A3)
- SPATA31A3 (SPATA31 subfamily A member 3)
- ZBTB20 (zinc finger and BTB domain containing 20)
- PDE4DIP (phosphodiesterase 4D interacting protein)
- ZNF658 (zinc finger protein 658)
- FAM74A1 (family with sequence similarity 74 member A1)
- SPATA31A1 (SPATA31 subfamily A member 1)
- KRTAP19-1 (keratin associated protein 19-1)
- KRTAP19-4 (keratin associated protein 19-4)
- KRTAP19-5 (keratin associated protein 19-5)
- KRTAP19-3 (keratin associated protein 19-3)
- KRTAP19-2 (keratin associated protein 19-2)
- KRTAP15-1 (keratin associated protein 15-1)
- KRTAP13-4 (keratin associated protein 13-4)
- KRTAP13-3 (keratin associated protein 13-3)
- PAXBP1-AS1 (PAXBP1 antisense RNA 1)
- EPCIP-AS1 (EPCIP antisense RNA 1)
- CFAP298 (cilia and flagella associated protein 298)
- EPCIP (exosomal polycystin 1 interacting protein)
- LINC01548 (long independently transcribed non-coding RNA 1548)
- TCP10L (t-complex 10 like)
- LINC00515 (long independently transcribed non-coding RNA 515)
- MIR155 (microRNA 155)
- MIR155HG (MIR155 host gene)
- JAM2 (junctional adhesion molecule 2)
- GABPA (GA binding protein transcription factor subunit alpha)
- ATP5PF (ATP synthase peripheral stalk subunit F6)
- GRIK1-AS1 (GRIK1 antisense RNA 1)
- KRTAP13-1 (keratin associated protein 13-1)
- KRTAP27-1 (keratin associated protein 27-1)
- KRTAP23-1 (keratin associated protein 23-1)
- KRTAP13-2 (keratin associated protein 13-2)
- MIR4327 (microRNA 4327)
- KRTAP26-1 (keratin associated protein 26-1)
- LINC00307 (long independently transcribed non-coding RNA 307)
- KRTAP24-1 (keratin associated protein 24-1)
- CLDN8 (claudin 8)
- KRTAP25-1 (keratin associated protein 25-1)
- LINC00310 (long independently transcribed non-coding RNA 310)
- KRTAP6-1 (keratin associated protein 6-1)
- KRTAP20-4 (keratin associated protein 20-4)
- KRTAP20-1 (keratin associated protein 20-1)
- KRTAP6-2 (keratin associated protein 6-2)
- KRTAP22-1 (keratin associated protein 22-1)
- KRTAP22-2 (keratin associated protein 22-2)
- KRTAP6-3 (keratin associated protein 6-3)
- KRTAP20-2 (keratin associated protein 20-2)
- KRTAP20-3 (keratin associated protein 20-3)
- KRTAP19-7 (keratin associated protein 19-7)
- KRTAP21-3 (keratin associated protein 21-3)
- KRTAP19-6 (keratin associated protein 19-6)
- KRTAP21-2 (keratin associated protein 21-2)
- KRTAP21-1 (keratin associated protein 21-1)
- KRTAP11-1 (keratin associated protein 11-1)
- OLIG2 (oligodendrocyte transcription factor 2)
- KRTAP8-1 (keratin associated protein 8-1)
- DONSON (DNA replication fork stabilization factor DONSON)
- KRTAP7-1 (keratin associated protein 7-1)
- APP (amyloid beta precursor protein)
- SYNJ1 (synaptojanin 1)
- PAXBP1 (PAX3 and PAX7 binding protein 1)
- OLIG1 (oligodendrocyte transcription factor 1)

Low copy number (35):
- FREM2 (FRAS1 related extracellular matrix 2)
- ZNF92 (zinc finger protein 92)
- EPSTI1 (epithelial stromal interaction 1)
- KRTAP1-1 (keratin associated protein 1-1)
- BCAT1 (branched chain amino acid transaminase 1)
- CNTN1 (contactin 1)
- PDGFD (platelet derived growth factor D)
- LRRC37A4P (leucine rich repeat containing 37 member A4, pseudogene)
- XKR4 (XK related 4)
- SH3TC1 (SH3 domain and tetratricopeptide repeats 1)
- LPAR3 (lysophosphatidic acid receptor 3)
- ADCY8 (adenylate cyclase 8)
- GUSBP15 (GUSB pseudogene 15)
- DIP2C (DIP2 acetate--CoA ligase C (putative))
- KRTAP2-1 (keratin associated protein 2-1)
- SMA4
- GTF2H2B (general transcription factor IIH subunit 2B (pseudogene))
- SMN2 (survival of motor neuron 2, centromeric)
- SERF1B (small EDRK-rich factor 1B)
- SERF1A (small EDRK-rich factor 1A)
- SMN1 (survival of motor neuron 1, telomeric)
- DLGAP1 (DLG associated protein 1)
- TCF4 (transcription factor 4)
- ADAMTS17 (ADAM metallopeptidase with thrombospondin type 1 motif 17)
- SOX2-OT (SOX2 overlapping transcript)
- GTF2H2 (general transcription factor IIH subunit 2)
- GRIN2A (glutamate ionotropic receptor NMDA type subunit 2A)
- LOC647859
- PDE4B (phosphodiesterase 4B)
- L3MBTL4 (L3MBTL histone methyl-lysine binding protein 4)
- NOTCH1 (notch receptor 1)
- ACACA (acetyl-CoA carboxylase alpha)
- TBC1D3C (TBC1 domain family member 3C)
- CCL4L2 (C-C motif chemokine ligand 4 like 2)
- CCL4L1 (C-C motif chemokine ligand 4 like 1)
